acylglycerol kinase activity (GO:0047620)
Homo sapiens, miEAA, GO Annotations indirect mature

microRNAs (24):
hsa-miR-6734-5p hsa-miR-6133 hsa-miR-3126-5p hsa-miR-526b-5p hsa-miR-6129 hsa-miR-484 hsa-miR-629-3p hsa-miR-6875-5p hsa-miR-6127 hsa-miR-3682-3p hsa-miR-5571-5p hsa-miR-4510 hsa-miR-5695 hsa-miR-378a-3p hsa-miR-1226-5p hsa-miR-519d-5p hsa-miR-6130 hsa-miR-16-5p hsa-miR-519e-5p hsa-miR-515-5p hsa-miR-3691-3p hsa-miR-6834-5p hsa-miR-7-5p hsa-miR-582-5p
